paracrine
Homo sapiens, Harmonizome dataset GeneRIF Biological Term Annotations

Set type: biological term
Association: gene-biological term associations from literature-supported statements describing functions of genes
Measurement: association by literature curation

Genes (268):
CDKN2A, PROM1, CSF3, VASH2, TSLP, CRIPTO, TAC1, IL13, NGFR, TGFB1, PDGFB, CCN3, NTS, TRPV3, IL18, EPO, FLT3, CXCL14, RELN, FLT3LG, MAPK14, WLS, S100B, ESR1, MAPK9,
ASCC1, TNFSF10, CSF1, MC1R, OSM, IL2RA, VDR, CSF1R, LGALS7, SORT1, CCN1, IL7R, BCL2, AKT1, PPARG, EPOR, CALCRL, NODAL, GNRH2, IL1B, ROR2, WNT3A, CXCR4, OXT, PTH,
TRO, HMGB1, PTHLH, CRHR2, SST, F2RL3, FGF7, ACKR5, F2R, CXCR2, MBOAT4, SERPINB2, EPAS1, FGF18, CCN2, AHSP, CTSD, IL10, CRH, MAPK3, LCN2, SERPINE1, CCKBR, ERBB3, TBX3,
ICAM1, THBS1, PROK2, IL1A, EFEMP1, FGF1, GDF15, CCL22, OXTR, NOTCH3, ISL1, SSTR2, CHIA, PLA2G2A, SNAI1, TRIP4, GDF2, KRAS, CSF2, NFKB1, NMU, SRGN, FGF21, EGF, CTNNB1,
IL4, COL1A1, CXCL12, FASLG, SCUBE3, SEMA3G, APP, NPPA, CGA, MMP2, LEPR, KITLG, MAPK8, INHBA, PRL, FLT1, HIF1A, PPIA, MX1, IGF1R, MIF, ADAMTS1, APOA1, IL33, OPRD1,
ERBB2, GHRL, CRABP1, NRG1, PLAUR, CDK8, MET, DKK3, BDNF, GNRH1, CRHR1, PROKR2, FGF5, P2RY1, LIF, F2RL1, CASP3, S100A7, TP63, FAS, LEP, IL32, CXCL1, DPP4, FGF2,
CDX2, F3, ADIPOQ, TAC3, CXCR3, TRAF6, LGALS3, DYRK1B, DEFB103B, TNFSF13, PROK1, NSD1, PAPSS1, TCF7L2, MAPK1, NOTCH1, CCL5, FGF8, PGF, HOXA9, NTRK2, SERPINA1, VEGFA, NOX4, CYP27B1,
TNFRSF11B, MYCN, AGER, NTSR1, NOS3, MTA2, CXCL10, MTOR, LHCGR, PLSCR3, MMP7, SVBP, HCRT, CCL2, TP53, KIT, APOD, PTGS1, MFGE8, TGFBR2, SPP1, IL15, PTGS2, CYP19A1, JUN,
FLT4, PLAU, SFRP1, SHH, MAZ, GJA1, AGT, STC1, MMP1, UCN3, TNFSF13B, CCL7, IL15RA, FGF17, KNG1, CYP24A1, CCR4, MMP12, VCAN, CLDN2, TPT1, AGRP, P2RX7, CASR, CXCL8,
HSD17B2, ADM, ANGPT1, IL22, TNFSF9, NTRK1, HSD11B2, TACR1, FSTL3, RSPO2, STAT3, KDR, BAK1, IL6, VEGFD, CTSK, BIRC5, FGF10, FGFR2, BGLAP, PTGFR, TNF, HBEGF, MIR320B1, EGFR,
HGF, STC2, PSAP, IGF1, TGFBR1, CRHBP, IL6R, SFTPA1, IGF2, ADRB2, CDH1, ITGB5, PROKR1, SSTR1, EREG, HHIP, CXCL2, IHH
